cell division site (GO:0032153)
Mus musculus, miEAA, GO Annotations indirect mature

microRNAs (56):
- mmu-miR-1187
- mmu-miR-1198-5p
- mmu-miR-124-3p
- mmu-miR-136-5p
- mmu-miR-149-5p
- mmu-miR-15a-5p
- mmu-miR-181a-5p
- mmu-miR-185-5p
- mmu-miR-1904
- mmu-miR-1941-3p
- mmu-miR-1b-5p
- mmu-miR-223-3p
- mmu-miR-26a-5p
- mmu-miR-297a-5p
- mmu-miR-297b-3p
- mmu-miR-297b-5p
- mmu-miR-297c-5p
- mmu-miR-301b-3p
- mmu-miR-3072-3p
- mmu-miR-3076-5p
- mmu-miR-3084-3p
- mmu-miR-3110-5p
- mmu-miR-323-3p
- mmu-miR-329-3p
- mmu-miR-340-5p
- mmu-miR-342-3p
- mmu-miR-3473a
- mmu-miR-362-3p
- mmu-miR-377-3p
- mmu-miR-466a-3p
- mmu-miR-466a-5p
- mmu-miR-466b-3p
- mmu-miR-466c-3p
- mmu-miR-466d-3p
- mmu-miR-466e-3p
- mmu-miR-466e-5p
- mmu-miR-466f-3p
- mmu-miR-466i-3p
- mmu-miR-466m-3p
- mmu-miR-466n-3p
- mmu-miR-466o-3p
- mmu-miR-466p-3p
- mmu-miR-466p-5p
- mmu-miR-467g
- mmu-miR-511-3p
- mmu-miR-5136
- mmu-miR-541-5p
- mmu-miR-544-3p
- mmu-miR-568
- mmu-miR-669f-3p
- mmu-miR-669m-3p
- mmu-miR-703
- mmu-miR-760-3p
- mmu-miR-7b-5p
- mmu-miR-875-5p
- mmu-miR-882
